# Neoplasm Of Skeletal System

Organism: Homo sapiens
Source: Harmonizome dataset DisGeNET Gene-Disease Associations
Set type: disease
Association: gene-disease associations curated from genetic association studies
Measurement: genetic association by data aggregation from genome-wide association and other genetic association studies

Genes (17):
KRAS, PMS2, MLH1, FGFR1, TGFBR2, EPCAM, PIK3CA, RPS20, TNFSF10, BMPR1A, TNFRSF11A, SEMA4A, MSH2, PMS1, FAN1, MSH6, MLH3

Link: https://www.disgenet.org/browser/0/1/0/C2732838
